Set: Human gammaherpesvirus 8 LANA
Species: Homo sapiens
Database: Enrichr library Virus-Host PPI P-HIPSTer 2020
Set type: human proteins that interact, or are predicted to interact, with a virus or viral protein
Resource: http://phipster.org/

Genes (38):
- YWHAQ (tyrosine 3-monooxygenase/tryptophan 5-monooxygenase activation protein theta)
- PABPC4L (poly(A) binding protein cytoplasmic 4 like)
- RBM27 (RNA binding motif protein 27)
- YWHAH (tyrosine 3-monooxygenase/tryptophan 5-monooxygenase activation protein eta)
- BAG3 (BAG cochaperone 3)
- FN1 (fibronectin 1)
- YWHAE (tyrosine 3-monooxygenase/tryptophan 5-monooxygenase activation protein epsilon)
- SUMO2 (small ubiquitin like modifier 2)
- EGFR (epidermal growth factor receptor)
- STAT1 (signal transducer and activator of transcription 1)
- BRD4 (bromodomain containing 4)
- VCAM1 (vascular cell adhesion molecule 1)
- PFAS (phosphoribosylformylglycinamidine synthase)
- EFTUD2 (elongation factor Tu GTP binding domain containing 2)
- TRIB3 (tribbles pseudokinase 3)
- H2AC4 (H2A clustered histone 4)
- NONO (non-POU domain containing octamer binding)
- HSP90AA1 (heat shock protein 90 alpha family class A member 1)
- GSK3B (glycogen synthase kinase 3 beta)
- H3C1 (H3 clustered histone 1)
- YWHAG (tyrosine 3-monooxygenase/tryptophan 5-monooxygenase activation protein gamma)
- GRB2 (growth factor receptor bound protein 2)
- YWHAB (tyrosine 3-monooxygenase/tryptophan 5-monooxygenase activation protein beta)
- CTNNB1 (catenin beta 1)
- HNRNPA3 (heterogeneous nuclear ribonucleoprotein A3)
- YWHAZ (tyrosine 3-monooxygenase/tryptophan 5-monooxygenase activation protein zeta)
- H2BC11 (H2B clustered histone 11)
- CDK2 (cyclin dependent kinase 2)
- APP (amyloid beta precursor protein)
- STAT3 (signal transducer and activator of transcription 3)
- ELAVL1 (ELAV like RNA binding protein 1)
- SFN (stratifin)
- SRC (SRC proto-oncogene, non-receptor tyrosine kinase)
- BRCA1 (BRCA1 DNA repair associated)
- RBMY1E (RNA binding motif protein Y-linked family 1 member E)
- ATM (ATM serine/threonine kinase)
- H4C1 (H4 clustered histone 1)
- CSNK2A1 (casein kinase 2 alpha 1)
